Disease: neurodevelopmental disorder with microcephaly, ataxia, and seizures
Species: Xenopus tropicalis
Database: Alliance of Genome Resources disease annotations
Description: An autosomal recessive intellectual developmental disorder characterized by global developmental delay and early-onset seizures that has material basis in homozygous or compound heterozygous mutation in the SARS1 gene on chromosome 1p13.
Identifier: DOID:0070754
Synonyms: NEDMAS; SARS1-related condition; SARS1-related disorders
Parent terms: is a autosomal recessive intellectual developmental disorder; is a microcephaly
Evidence codes: IEA electronic annotation

Associated genes (1):
- sars1 (seryl-tRNA synthetase 1): implicated via orthology, IEA based on SARS1 (Hsa)
